skeletal muscle (part 4 of 4)
Mus musculus, Alliance of Genome Resources curated wild-type expression

Identifier: EMAPA:35988
Parent terms: part of skeletal musculature
Child terms with annotated genes: pectoral girdle and thoracic body wall muscle (82); tongue muscle (453); rectus abdominis (4); transversus abdominis (4); axial muscle (136); latissimus dorsi (10); pelvic girdle muscle (19); digastric (2); masseter (38); mylohyoid (10); sternomastoid (7); temporalis (12); pterygoid (5); skeletal muscle tissue (307); oblique abdominal muscle (6); orbicularis oculi (1); limb muscle (747); neck muscle (24); cleidocephalicus muscle (2); tail muscle (3)
Aspect: anatomical structure
Further genes annotated only to more specific terms: 864

Genes expressed here, continued:
- Rbl2: (TS28, northern) PMID:9019172
- Acadsb (acyl-Coenzyme A dehydrogenase, short/branched chain): (TS28, western) PMID:35727412
- Ca9: (TS28, RT-PCR) PMID:15385577; (TS28, immunohistochemistry) PMID:15385577
- Runx3: (TS28, nuclease S1) PMID:11483356
- Cnr2: (TS28, RT-PCR)
- Slc26a2: (TS28, RT-PCR)
- F7: (TS28, RT-PCR)
- Pdgfa: (TS28, knock-in reporter) PMID:25166724; (TS22, knock-in reporter) PMID:25166724
- Cox7a1 (cytochrome c oxidase subunit 7A1): (TS28, northern) PMID:9615220
- Vasp: (TS28, western) PMID:10069337
- Prkar2a: (TS28, RT-PCR)
- Triqk: (TS28, RT-PCR) PMID:18828657
- Cck: (TS28, RT-PCR)
- Postn (periostin, osteoblast specific factor): (TS28, western) PMID:28153048
- Ilk: (TS28, RT-PCR)
- Fadd: (TS28, RT-PCR)
- Polh: (TS28, northern) PMID:10871396
- Pltp: (TS28, RT-PCR) PMID:15832314
- Ptp4a3: (TS28, western) PMID:23555575
- Bhlhe41: (TS28, RT-PCR) PMID:12657651
- Pnoc: (TS28, RT-PCR)
- Adss1: (TS21, RNA in situ) PMID:8798436; (TS28, RNase protection) PMID:8798436; 2 more
- Mmp19: (TS28, northern) PMID:11092553
- Cxcl12: (TS20, immunohistochemistry) PMID:19462459; (TS28, RT-PCR); 1 more
- Itpr1: (TS28, northern) PMID:9986730; (TS28, RT-PCR) PMID:11860456
- Acvr1: (TS20, RNA in situ) PMID:7577669; (TS28, northern) PMID:7577669
- Tnfrsf11b: (TS28, northern) PMID:9108485
- Cnbp: (TS28, RT-PCR); (TS27, northern) PMID:17335846; 3 more
- Ccnb1 (cyclin B1): (TS28, RT-PCR)
- Telo2: (TS28, RT-PCR) PMID:18160036
- Rxfp2: (TS28, RT-PCR) PMID:15256493
- Myh2: (TS28, western) PMID:11029314; (TS26, immunohistochemistry) PMID:23339872
- Nid1: (TS28, northern) PMID:12243745; (TS28, RT-PCR)
- Npm3: (TS28, northern) PMID:9177783
- Myoz3: (TS28, RT-PCR) PMID:28077597
- Smtnl1: (TS28, western) PMID:18310078; (TS25, immunohistochemistry) PMID:18310078
- Eif2ak2: (TS28, RT-PCR) PMID:12161430
- Chd2: (TS28, RT-PCR) PMID:16810678
- Recql4: (TS28, northern) PMID:19720120
- Cyp2e1: (TS28, RT-PCR) PMID:15752708
- Trim54: (TS28, northern) PMID:10953002; (TS24, RNA in situ) PMID:10953002
- Hint1: (TS28, western) PMID:9770345; (TS28, northern) PMID:9770345
- Pfn2: (TS28, RT-PCR) PMID:11034907
- B3gnt3: (TS28, RT-PCR)
- Casd1: (TS28, RT-PCR) PMID:12840045
- Tmem14c: (TS28, northern) PMID:25157825; (TS28, RT-PCR) PMID:25157825
- Ext1: (TS28, northern) PMID:9703997
- Btg2: (TS28, northern)
- Nfix: (TS28, northern) PMID:9056636; (TS20, RNA in situ) PMID:9056636; 1 more
- Kcna10 (potassium voltage-gated channel, shaker-related subfamily, member 10): (TS28, RT-PCR) PMID:23528307
- Mafk (Maf bZIP transcription factor K): (TS28, northern) PMID:7706310
- Mapkapk2: (TS28, knock-in reporter); (TS28, RT-PCR)
- Pdlim7: (TS28, RT-PCR) PMID:32086392
- Pik3r3: (TS28, northern) PMID:7542745
- Mcl1: (TS28, RT-PCR)
- Derl3: (TS28, northern) PMID:11422294
- Macf1: (TS27, northern) PMID:8954775; (TS28, northern) PMID:8954775
- Cdkn1c: (TS28, RNA in situ) PMID:7729684; (TS20, immunohistochemistry) PMID:17517131; 5 more
- Pomgnt1: (TS28, RT-PCR) PMID:18490429
- Slc7a8 (solute carrier family 7 (cationic amino acid transporter, y+ system), member 8): (TS28, RT-PCR); (TS28, northern) PMID:10610726
- Msrb3: (TS28, western) PMID:24191262
- Vmp1: (TS28, western) PMID:42284404
- Ackr1: (TS28, northern) PMID:10520743
- Synm (synemin, intermediate filament protein): (TS28, RT-PCR) PMID:15265691; (TS28, immunohistochemistry) PMID:15265691; 4 more
- Tcof1: (TS28, northern) PMID:9299440
- Rras2: (TS28, RT-PCR) PMID:22535521
- Flt3l: (TS28, northern) PMID:8145851
- Lrpprc: (TS28, northern) PMID:12071956
- Itga6: (TS28, RT-PCR)
- Ca2: (TS24, RNA in situ) PMID:15226823
- Shox2: (TS28, northern) PMID:8855241
- Vipas39: (TS24, RNA in situ) PMID:15226823
- Foxo3: (TS28, RT-PCR) PMID:28077597; (TS28, northern) PMID:10880363
- Mertk: (TS28, northern) PMID:7784083
- Btg3: (TS22, RNA in situ) PMID:12466854; (TS28, northern) PMID:9632145
- Mitf: (TS28, northern) PMID:8343963; (TS28, RT-PCR)
- Pou2af1: (TS28, RT-PCR)
- Itga10: (TS28, RT-PCR) PMID:11731273
- Slc7a14: (TS28, RT-PCR) PMID:24670872
- Mcoln1: (TS28, northern) PMID:11897010
- Pon1: (TS28, RT-PCR) PMID:12840045; (TS28, RT-PCR)
- Adamtsl5: (TS24, immunohistochemistry) PMID:23010571; (TS28, RT-PCR) PMID:23010571; 1 more
- 3425401B19Rik: (TS28, RT-PCR) PMID:38950288
- Cyp51: (TS28, RT-PCR) PMID:12745259
- Fstl3: (TS28, RT-PCR) PMID:28077597
- Rgl2: (TS28, RT-PCR)
- Rtn3: (TS27, RNA in situ) PMID:14664809
- Gucy2g: (TS28, RT-PCR) PMID:14713286
- Rora: (TS28, RT-PCR); (TS28, northern) PMID:7838156
- Cdk5: (TS28, RT-PCR)
- Sbds: (TS28, northern) PMID:16914746; (TS28, western) PMID:16914746
- Skint6: (TS28, RT-PCR) PMID:18408721
- Tgfbr1 (transforming growth factor, beta receptor I): (TS28, RT-PCR); (TS21, immunohistochemistry) PMID:9879710; 5 more
- Cdkl3: (TS28, RT-PCR) PMID:18412109
- Vim: (TS20, immunohistochemistry) PMID:22476899; (TS28, immunohistochemistry) PMID:23499552; 1 more
- Duoxa2 (dual oxidase maturation factor 2): (TS28, RT-PCR) PMID:20233719
- Lin28a: (TS25, immunohistochemistry) PMID:14643679; (TS28, immunohistochemistry) PMID:14643679
- Fgfrl1: (TS23, RNA in situ) PMID:17904117
- Tdp2 (tyrosyl-DNA phosphodiesterase 2): (TS28, northern) PMID:10764746
- Zeb2: (TS20, RNA in situ) PMID:16957952; (TS28, northern) PMID:11448942; 3 more
- Wdr19: (TS28, northern) PMID:12906858
- C1qtnf9: (TS28, RT-PCR) PMID:18787108
- Cdkn2d: (TS28, northern) PMID:9244355
- Opa3: (TS28, western) PMID:21613372; (TS28, RT-PCR) PMID:21613372
- Cadm3: (TS28, northern) PMID:15893517
- Cdh2: (TS20, RNA in situ) PMID:8404540
- Ybx1: (TS28, western) PMID:16954378
- Bnip3: (TS27, RT-PCR) PMID:25940086
- Comt: (TS28, RT-PCR) PMID:14614146
- Ssh1: (TS28, northern) PMID:14531860
- Clpb (ClpB caseinolytic peptidase B): (TS28, western) PMID:41424860
- Ttc3: (TS28, northern) PMID:9603993; (TS28, RT-PCR) PMID:9603993; 1 more
- Men1: (TS25, RNA in situ) PMID:9824159; (TS28, northern) PMID:10341092; 1 more
- H2-Q6: (TS28, RT-PCR) PMID:18416856
- Grin2b (glutamate receptor, ionotropic, NMDA2B (epsilon 2)): (TS28, RT-PCR)
- Ppox: (TS28, RT-PCR)
- Pcyt2: (TS28, RT-PCR) PMID:24703999
- Tubb4a: (TS28, RT-PCR)
- Ifrd2: (TS25, RNA in situ) PMID:9722946
- Eno3 (enolase 3, beta muscle): (TS22, immunohistochemistry) PMID:1525038; (TS25, RNA in situ) PMID:1525038; 9 more
- Canx: (TS28, immunohistochemistry) PMID:17456771
- Eef1a2: (TS28, RT-PCR)
- Pde7b: (TS28, northern) PMID:10872825
- Casp12: (TS28, RT-PCR)
- Rgs4: (TS28, RT-PCR); (TS28, knock-in reporter)
- Rapsn (receptor-associated protein of the synapse): (TS22, RNA in situ) PMID:18252226
- Ntan1: (TS28, RT-PCR)
- Axl: (TS28, northern) PMID:7784083; (TS28, RT-PCR); 1 more
- Casp2: (TS28, RT-PCR)
- Pgam2: (TS22, RNA in situ) PMID:17626619
- Crlf1: (TS26, RT-PCR) PMID:15683542; (TS24, RT-PCR) PMID:15683542
- Igfbp3: (TS28, northern) PMID:7529732
- Sema3c: (TS28, RT-PCR) PMID:25839327
- Ppp2r5c: (TS28, RT-PCR) PMID:24425002
- Ext2: (TS28, northern) PMID:9232192
- Ptpmt1: (TS28, RT-PCR) PMID:21986498
- Sema6d: (TS28, northern) PMID:14715272
- Gpi1: (TS22, RNA in situ) PMID:17626619
- Six6: (TS28, RT-PCR) PMID:15703187
- Osr2: (TS28, RT-PCR) PMID:23872338
- H2-DMb1: (TS28, RT-PCR)
- Kcnh6: (TS28, RNase protection) PMID:14643686
- Akap1: (TS28, northern) PMID:9065479; (TS28, western) PMID:9065479; 1 more
- Popdc1: (TS25, immunohistochemistry) PMID:16538658; (TS28, northern) PMID:10882522
- Igf1: (TS28, RT-PCR) PMID:18795097
- Eid1: (TS28, northern) PMID:14585496
- Grb10: (TS27, RT-PCR) PMID:9448292; (TS28, RT-PCR) PMID:9448292
- Arf6: (TS28, western) PMID:21069828; (TS23, RNA in situ) PMID:21069828; 3 more
- Tmod3: (TS23, immunohistochemistry) PMID:20368620
- Fgd1: (TS28, RT-PCR)
- Gm20544: (TS28, RT-PCR) PMID:36134711
- Abra: (TS28, northern) PMID:11983702
- Arnt: (TS21, RNA in situ) PMID:12502753; (TS28, northern) PMID:8561800; 1 more
- Nubp2: (TS28, northern) PMID:10486206
- Plpp1: (TS25, RNA in situ) PMID:19389629
- Hoxc9: (TS28, RT-PCR)
- Ppp2r3d: (TS28, northern) PMID:18715506
- St8sia1: (TS28, RT-PCR)
- Atp5po: (TS22, RNA in situ) PMID:12466854
- Cntfr (ciliary neurotrophic factor receptor): (TS24, RT-PCR) PMID:15683542; (TS26, RT-PCR) PMID:15683542
- Msc: (TS20, RNA in situ) PMID:9767165; (TS20, RNA in situ) PMID:32193486; 3 more
- Myh8: (TS20, RNA in situ) PMID:2211821; (TS27, RT-PCR) PMID:16124007; 4 more
- Ackr5: (TS28, northern) PMID:9808778
- Slc22a5: (TS28, RT-PCR) PMID:11010964
- Ifnar1: (TS22, RNA in situ) PMID:12466854; (TS28, northern) PMID:12584606
- Gck: (TS28, RT-PCR)
- Erbb3: (TS23, RNA in situ) PMID:9342050; (TS20, RNA in situ) PMID:9342050; 1 more
- Nr1d2: (TS28, northern) PMID:7838156
- Ifrd1: (TS25, RNA in situ) PMID:9722946
- Fgf18: (TS28, northern) PMID:9742123
- Flot2: (TS28, RT-PCR)
- Stat1: (TS28, RT-PCR)
- Slc18a1: (TS28, RT-PCR)
- Slc1a2: (TS28, RT-PCR)
- Ankmy2: (TS28, western) PMID:25077969
- Rara: (TS21, RNA in situ) PMID:10842077; (TS28, RT-PCR)
- Sobp (sine oculis binding protein): (TS28, RT-PCR) PMID:18579736
- Pes1 (pescadillo ribosomal biogenesis factor 1): (TS28, northern) PMID:11112348
- Mir7-1: (TS28, northern) PMID:29887379
- Itgb2: (TS28, RT-PCR)
- Bcar1: (TS28, RT-PCR)
- Gzf1: (TS28, northern) PMID:14522971
- Bicd1: (TS28, northern) PMID:9367685
- Laptm5: (TS28, RT-PCR)
- Adam2: (TS28, RT-PCR)
- Ctsk: (TS28, northern) PMID:8814310
- Aco2: (TS22, RNA in situ) PMID:17626619
- Stip1: (TS26, immunohistochemistry) PMID:19760599
- Cyp3a11: (TS28, RT-PCR) PMID:12745259
- St7l: (TS28, RT-PCR) PMID:12060862
- Stam2: (TS25, knock-in reporter) PMID:22143071; (TS22, knock-in reporter) PMID:22143071; 4 more
- Ogdh: (TS22, RNA in situ) PMID:17626619; (TS28, RT-PCR) PMID:16901643
- Gmppb: (TS21, RNA in situ) PMID:38419795
- Sox1: (TS28, RT-PCR)
- H2-M2: (TS28, RT-PCR) PMID:18416856
- Apbb1ip: (TS28, northern) PMID:9407065
- Flrt3: (TS28, northern) PMID:16872596
- Grk5: (TS28, knock-in reporter); (TS28, northern) PMID:10506199; 1 more
- Igfbp5: (TS28, northern) PMID:7529732
- Epha4: (TS28, northern) PMID:1281307
- Vezf1 (vascular endothelial zinc finger 1): (TS28, northern) PMID:9986727
- Cdca2 (cell division cycle associated 2): (TS24, RNA in situ) PMID:15226823
- Trip13: (TS28, RT-PCR) PMID:17696610
- Mxd1: (TS28, northern) PMID:7896882
- Fzd2: (TS28, RT-PCR) PMID:11845287; (TS28, northern) PMID:10903145
- Aff1: (TS22, RNA in situ) PMID:9365243; (TS28, northern) PMID:16024815; 2 more
- Tfap2a: (TS28, RNase protection) PMID:1989904; (TS28, RT-PCR) PMID:7555706
- Calr: (TS28, western) PMID:20015956; (TS26, western) PMID:20015956; 1 more
- Polk: (TS28, northern) PMID:12509270; (TS28, RT-PCR) PMID:11733032
- Bex1: (TS21, RNA in situ) PMID:33100228; (TS28, RT-PCR) PMID:25143383
- Bcl6: (TS28, northern) PMID:7478591; (TS28, northern) PMID:9642131; 2 more
- Efs: (TS28, northern) PMID:8570184; (TS28, RT-PCR)
- DXHXS423: (TS28, northern) PMID:7757076
- Msra: (TS28, western) PMID:24191262
- Lcn2: (TS28, northern) PMID:7545679
- Ywhaq: (TS28, RT-PCR)
- Cstf3: (TS28, northern) PMID:10568747
- Fgf7: (TS22, RNA in situ) PMID:8186145; (TS20, RNA in situ) PMID:8186145
- Cd7: (TS28, RT-PCR)
- Ccng1: (TS28, northern) PMID:8626390; (TS28, RT-PCR)
- Kap: (TS28, RT-PCR)
- Spatc1l: (TS22, RNA in situ) PMID:12466854
- Fbn1: (TS28, northern) PMID:17943183; (TS24, immunohistochemistry) PMID:19940141
- Atp8a1: (TS28, RT-PCR); (TS28, knock-in reporter)
- Lrrc10b: (TS28, RT-PCR) PMID:15830381
- Foxj3: (TS20, RNA in situ) PMID:15366017
- Cd8a: (TS28, RT-PCR)
- Ppp4c: (TS25, RNA in situ) PMID:19389629
- Adam33: (TS28, RT-PCR) PMID:11897009
- Mcc: (TS20, knock-in reporter) PMID:22016184
- Angptl4: (TS28, northern) PMID:10698685
- F2: (TS27, RT-PCR) PMID:9263397; (TS20, RT-PCR) PMID:9263397; 4 more
- Sema3a: (TS28, RT-PCR) PMID:25839327
- Skint2: (TS28, RT-PCR) PMID:18408721
- Trp53inp1: (TS27, RT-PCR) PMID:25940086
- Sema3e: (TS28, RT-PCR) PMID:25839327
- Eaf2: (TS28, northern) PMID:14517999
- Calca: (TS26, immunohistochemistry) PMID:16142452; (TS27, immunohistochemistry) PMID:16142452
- Six3: (TS28, RT-PCR) PMID:15703187
- Kcnab2: (TS28, RT-PCR)
- Vbp1: (TS28, northern) PMID:9931330
- Ighmbp2: (TS23, western) PMID:15269181
- Tor1a (torsin family 1, member A (torsin A)): (TS28, western) PMID:20015956; (TS26, western) PMID:20015956; 1 more
- Popdc3: (TS28, northern) PMID:10882522
- Htr5b: (TS28, RT-PCR)
- Prdx2: (TS28, RT-PCR)
- Ryr3: (TS28, RT-PCR) PMID:8898078
- Clec10a: (TS28, RT-PCR) PMID:12016228
- Itgav: (TS21, immunohistochemistry) PMID:8834471
- Lsr: (TS28, RT-PCR) PMID:15265030
- Midn: (TS28, northern) PMID:10974535
- Elovl1: (TS28, RT-PCR) PMID:21574244
- Myh11 (myosin, heavy polypeptide 11, smooth muscle): (TS28, RT-PCR) PMID:16537907; (TS28, RT-PCR)
- Trac: (TS28, RT-PCR)
- Bcam: (TS28, northern) PMID:10630290
- Clec3b: (TS25, immunohistochemistry) PMID:9705231; (TS20, immunohistochemistry) PMID:9705231; 2 more
- Ptpro: (TS28, RT-PCR)
- Il10rb: (TS28, northern) PMID:12584606; (TS22, RNA in situ) PMID:12466854
- Ptpn9: (TS28, northern) PMID:16330817
- Idh1: (TS28, western) PMID:25218477; (TS28, RT-PCR) PMID:25218477
- Mmp2: (TS28, northern) PMID:1373140
- Avil: (TS27, knock-in reporter) PMID:18160648
- Zbtb20: (TS28, RT-PCR) PMID:38166470
- Cyp4f13: (TS28, RT-PCR) PMID:12745259
- Aqp4: (TS28, RT-PCR)
- Zfp365 (zinc finger protein 365): (TS28, RT-PCR) PMID:16617106
- Meis3: (TS28, northern) PMID:8950991
- Dgkd: (TS28, RT-PCR) PMID:15939374; (TS28, RT-PCR) PMID:17021016
- Dad1: (TS28, RT-PCR)
- Fkbp3 (FK506 binding protein 3): (TS28, northern) PMID:15908283
- Rxrg: (TS23, RNA in situ) PMID:8199055; (TS20, RNA in situ) PMID:8199055; 1 more
- Fem1b: (TS28, northern) PMID:9828124
- Eif3m: (TS28, northern) PMID:10568747; (TS23, RNA in situ) PMID:10568747
- Sox14: (TS28, RT-PCR)
- Wwox (WW domain-containing oxidoreductase): (TS25, immunohistochemistry) PMID:15026124
- 4930447C04Rik: (TS28, RT-PCR) PMID:15703187
- Trpv1 (transient receptor potential cation channel, subfamily V, member 1): (TS24, immunohistochemistry) PMID:16142452; (TS27, immunohistochemistry) PMID:16142452; 2 more
- H2-T24: (TS28, RT-PCR) PMID:18416856
- Jade1: (TS23, knock-in reporter) PMID:14612400; (TS20, knock-in reporter) PMID:14612400
- G6pdx: (TS28, RT-PCR) PMID:9169132
- Ntn1: (TS22, RNA in situ) PMID:10366627
- Tmod4: (TS23, immunohistochemistry) PMID:20368620
- Prss33: (TS28, RT-PCR) PMID:14583634
- Pdx1: (TS28, RT-PCR)
- Slc23a3: (TS28, RT-PCR)
- Lnx2: (TS28, northern) PMID:11922143
- Nfx1: (TS28, RT-PCR) PMID:12047746
- Adora1: (TS28, RT-PCR)
- Flt4: (TS28, northern) PMID:9012504
- Sebox: (TS28, northern) PMID:8855241
- Myoz2: (TS20, RNA in situ) PMID:11114196; (TS23, RNA in situ) PMID:11114196; 1 more
- Igfbp7: (TS28, RT-PCR)
- Sphk1: (TS28, northern) PMID:10751414
- Rnf141: (TS28, northern) PMID:12804569
- Hsd3b5: (TS28, RT-PCR)
- Sdhb: (TS22, RNA in situ) PMID:17626619
- Sdhc: (TS22, RNA in situ) PMID:17626619
- Klhl40: (TS23, RNA in situ) PMID:24361185
- Cox4i1: (TS28, RT-PCR)
- Eva1c: (TS22, RNA in situ) PMID:12466854
- Cradd: (TS28, northern) PMID:9806843; (TS28, RT-PCR) PMID:9806843
- Prodh: (TS28, RT-PCR) PMID:14614146
- Dstyk: (TS28, western) PMID:17123648; (TS28, northern) PMID:17123648; 1 more
- Dnajc3 (DnaJ heat shock protein family (Hsp40) member C3): (TS28, RT-PCR)
- Nid2 (nidogen 2): (TS28, northern) PMID:12243745; (TS22, RNA in situ) PMID:12243745
- Esm1: (TS28, RT-PCR) PMID:16956626
- Dmpk: (TS24, RNase protection) PMID:8401505; (TS28, RT-PCR) PMID:9158137; 5 more
- P3h3: (TS28, northern) PMID:19652424
- Tfpi2: (TS28, northern) PMID:8945635
- Tcea1: (TS28, northern) PMID:9685180
- Hexim2: (TS20, western) PMID:20940258
- Plxnd1: (TS28, northern) PMID:12412018
- Abcg4: (TS28, RT-PCR) PMID:12137944
- Fgf9 (fibroblast growth factor 9): (TS28, RT-PCR)
- Asxl1: (TS28, northern) PMID:16412590
- Pkdcc: (TS28, northern) PMID:19097194
- Htr1d: (TS28, RT-PCR)
- Prss34 (serine protease 34): (TS28, RT-PCR) PMID:14583634
- Cables1: (TS28, northern) PMID:10896159
- Mtss2: (TS20, RNA in situ) PMID:18413296; (TS28, northern) PMID:18413296; 1 more
- Hadh: (TS28, RT-PCR)
- Hoxd9: (TS28, RT-PCR)
- Htr5a: (TS28, RT-PCR)
- Ctnna1: (TS28, western) PMID:8821035; (TS20, immunohistochemistry) PMID:9638336
- Tgfbi: (TS26, RNA in situ) PMID:12963107; (TS23, RNA in situ) PMID:12963107; 1 more
- Smarca5: (TS28, northern) PMID:11359880
- Acly: (TS28, northern) PMID:14662765
- Htt: (TS28, RT-PCR) PMID:15200234
- Inpp5k: (TS21, immunohistochemistry) PMID:38559586
- Bmx (BMX non-receptor tyrosine kinase): (TS28, northern) PMID:9323053
- Atp1a1 (ATPase, Na+/K+ transporting, alpha 1 polypeptide): (TS24, RNA in situ) PMID:8203495
- Pla2g2d: (TS28, northern) PMID:10531313
- Faim2: (TS28, RT-PCR)
- Nron: (TS28, RT-PCR) PMID:16141075
- Pomc: (TS20, RNA in situ) PMID:29316344
- Gba1: (TS28, northern) PMID:11749048; (TS27, RNA in situ) PMID:11749048; 1 more
- Hnrnpa1: (TS28, western) PMID:28077597; (TS28, RT-PCR) PMID:28077597
- Timp1: (TS28, northern) PMID:9013889
- Jsrp1: (TS28, northern) PMID:12871958; (TS28, western) PMID:12871958
- Ccnt2: (TS28, western) PMID:19364821
- Stk36: (TS28, northern) PMID:18600476
- Gpat4: (TS28, northern) PMID:16449762
- Jund: (TS28, RT-PCR)
- Shc4: (TS23, immunohistochemistry) PMID:21117147; (TS22, immunohistochemistry) PMID:21117147
- Jam2: (TS28, RT-PCR) PMID:16914739
- Kcnj2: (TS28, RT-PCR)
- Atp2a1: (TS26, western) PMID:24786561; (TS26, RT-PCR) PMID:24786561; 4 more
- Pola2: (TS28, RT-PCR) PMID:28077597
- Myh9: (TS27, western) PMID:38829202; (TS28, western) PMID:38829202
- Axin1 (axin 1): (TS26, RT-PCR) PMID:26586428
- Art1: (TS28, RT-PCR); (TS28, RT-PCR) PMID:11587854; 1 more
- P2ry6: (TS28, immunohistochemistry) PMID:21413988
- Irgm1 (immunity-related GTPase family M member 1): (TS28, RT-PCR)
- B4galnt1: (TS28, northern) PMID:7558008
- Cacna1s (calcium channel, voltage-dependent, L type, alpha 1S subunit): (TS24, RT-PCR) PMID:9004034; (TS27, RT-PCR) PMID:22411552; 5 more
- Runx1 (runt related transcription factor 1): (TS28, northern) PMID:10903914
- Klf3: (TS28, RT-PCR)
- Prdm6: (TS28, RT-PCR) PMID:16537907
- Nefl: (TS28, RT-PCR)
- Nsmce3: (TS28, northern) PMID:11782285
- Shroom3: (TS22, knock-in reporter) PMID:10589677
- Meox1: (TS28, RT-PCR) PMID:28077597; (TS20, RNA in situ) PMID:1363541; 2 more
- Neil3: (TS28, RT-PCR) PMID:19170771
- Sgca (sarcoglycan, alpha (dystrophin-associated glycoprotein)): (TS20, RNA in situ) PMID:25091331; (TS28, RT-PCR) PMID:25091331; 8 more
- Tbrg1: (TS28, northern) PMID:7654366
- Sh3pxd2a: (TS28, northern) PMID:9687503
- Mknk1: (TS28, northern) PMID:9155017
- Drd5: (TS28, RT-PCR)
- Ryr1: (TS28, RT-PCR) PMID:7832748; (TS28, RT-PCR) PMID:11860456; 9 more
- Zic2: (TS28, RT-PCR)
- Zfp275: (TS28, RT-PCR) PMID:8828036
- Prss8: (TS28, RT-PCR) PMID:20152175
- Dkc1: (TS28, northern) PMID:10903840
- Homer1 (homer scaffolding protein 1): (TS22, RNA in situ) PMID:32070057; (TS22, immunohistochemistry) PMID:32070057
- Nedd4: (TS24, immunohistochemistry) PMID:11042109
- Slc25a3: (TS28, RT-PCR) PMID:25313962
- Fgfr4: (TS27, RT-PCR) PMID:12769260; (TS22, RNA in situ) PMID:16123981; 5 more
- Adamts5: (TS28, immunohistochemistry) PMID:23233679; (TS28, knock-in reporter); 2 more
- Ltbp2: (TS23, immunohistochemistry) PMID:19361779
- Cxcr4: (TS20, RNA in situ) PMID:32193486
- Mns1: (TS28, RT-PCR)
- Cd79b: (TS28, RT-PCR)
- Prkaca: (TS28, RT-PCR); (TS22, RNA in situ) PMID:8794865; 2 more
- Aass: (TS28, RT-PCR) PMID:11163791
- Ccdc47: (TS24, RNA in situ) PMID:15226823
- Il34: (TS28, RT-PCR) PMID:20504948
- Mymk: (TS24, knock-in reporter) PMID:23868259; (TS20, RNA in situ) PMID:23868259; 1 more
- Phf14: (TS28, northern) PMID:22730381
- Prlr: (TS28, RT-PCR)
- Gja5: (TS24, RNA in situ) PMID:7771689; (TS22, RNA in situ) PMID:7771689
- Egr1: (TS24, RNA in situ) PMID:15226823
- Abcd3: (TS28, northern) PMID:10504404
- Jak1: (TS28, RT-PCR)
- Ptpn18: (TS28, RT-PCR)
- Zdhhc8: (TS28, RT-PCR) PMID:14614146
- Cyp39a1: (TS28, RT-PCR) PMID:12745259
- Carnmt1: (TS28, western) PMID:37612136; (TS28, RT-PCR) PMID:37612136
- Eda2r: (TS28, RT-PCR) PMID:14749376
- Vwa2: (TS27, RT-PCR) PMID:14506275
- Fgf5: (TS21, RNA in situ) PMID:7684245; (TS22, RNA in situ) PMID:16123981; 1 more
- Urb1: (TS22, RNA in situ) PMID:12466854
- Arhgef1: (TS28, western) PMID:27489999
- Cyp2c29: (TS28, RT-PCR) PMID:12745259
- Invs: (TS28, northern) PMID:9771707; (TS28, northern) PMID:9744276
- Kremen2: (TS28, RT-PCR) PMID:12421700
- Neurl1a: (TS28, northern) PMID:11585928; (TS21, RNA in situ) PMID:11997106
- Adipor1: (TS28, RT-PCR); (TS24, RNA in situ) PMID:15226823
- Tardbp: (TS28, immunohistochemistry) PMID:27418600
- Thbs4: (TS28, RT-PCR); (TS28, knock-in reporter)
- Tagln: (TS28, RNase protection) PMID:8575061; (TS28, RT-PCR) PMID:16537907
- Dgcr8: (TS28, RT-PCR) PMID:14614146; (TS28, northern) PMID:12705904
- Irf2bp2: (TS25, immunohistochemistry) PMID:20702774
- Sox2 (SRY (sex determining region Y)-box 2): (TS28, RT-PCR)
- Tsg101 (tumor susceptibility gene 101): (TS28, RT-PCR)
- Prdx3: (TS28, RT-PCR)
- Tnni1: (TS26, RT-PCR) PMID:16124007; (TS27, RT-PCR) PMID:16124007; 2 more
- Dag1: (TS28, western) PMID:17456771; (TS20, RNA in situ) PMID:8589441; 5 more
- Slc40a1: (TS28, knock-in reporter)
- Ephb4: (TS28, RT-PCR)
- Chrna1: (TS22, RNA in situ) PMID:18252226; (TS25, knock-in reporter) PMID:27098031; 2 more
- Cep152 (centrosomal protein 152): (TS28, western) PMID:35259752
- Klb: (TS28, northern) PMID:11044614
- Myo10: (TS28, northern) PMID:10799329
- Nt5e (5' nucleotidase, ecto): (TS28, RT-PCR)
- Wipi2: (TS28, immunohistochemistry) PMID:33222586
- C030029H13Rik: (TS28, RT-PCR) PMID:16901643
- Ccn5: (TS24, immunohistochemistry) PMID:18481203; (TS22, immunohistochemistry) PMID:18481203
- Cd8b1: (TS28, RT-PCR)
- Ttn: (TS20, RNA in situ) PMID:8604138; (TS28, RT-PCR) PMID:22846424; 3 more
- Slx9 (SLX9 ribosome biogenesis factor): (TS22, RNA in situ) PMID:12466854
- Homer2: (TS28, RT-PCR) PMID:10493740; (TS22, RNA in situ) PMID:32070057; 1 more
- Ndufv3 (NADH:ubiquinone oxidoreductase core subunit V3): (TS22, RNA in situ) PMID:12466854
- Bex3: (TS28, RT-PCR) PMID:25143383
- Nrarp: (TS28, northern) PMID:11783997
- Plk4: (TS28, RT-PCR)
- Zswim6: (TS27, immunohistochemistry) PMID:25105228
- Mif: (TS24, immunohistochemistry) PMID:10473131
- Coro1c: (TS28, northern) PMID:9778037
- Lifr: (TS28, northern) PMID:8621407
- Chek1: (TS28, northern) PMID:9278511
- Apoe: (TS28, RT-PCR) PMID:15265030; (TS28, RT-PCR)
- Tbx15: (TS26, RNA in situ) PMID:15652702; (TS24, RNA in situ) PMID:15652702; 2 more
- Cebpz: (TS28, RT-PCR)
- Rest: (TS21, RNA in situ) PMID:7871435
- Mdh2: (TS22, RNA in situ) PMID:17626619
- Siae: (TS28, northern) PMID:8662838
- Zfp354a: (TS28, RT-PCR)
- Prkca: (TS28, RT-PCR)
- Celf1: (TS22, immunohistochemistry) PMID:23468433
- Trim35: (TS24, RNA in situ) PMID:15226823
- Mrtfb: (TS28, northern) PMID:12397177
- Gipc2: (TS28, western) PMID:10318831
- St6gal2: (TS28, RT-PCR) PMID:12966079
- Maged1 (MAGE family member D1): (TS26, western) PMID:15272023
- Dkk3: (TS28, RT-PCR) PMID:10495270
- Sstr1: (TS28, RT-PCR)
- Hdac3: (TS28, RT-PCR) PMID:28077597
- Pfkl: (TS22, RNA in situ) PMID:17626619
- Scn9a: (TS28, RT-PCR)
- Chodl: (TS28, RT-PCR) PMID:12711387; (TS23, RNA in situ) PMID:12711387
- Smyd1: (TS28, RT-PCR) PMID:20305823
- Dact1: (TS28, northern) PMID:16881060
- Col6a1: (TS27, immunohistochemistry) PMID:8853993; (TS24, RNA in situ) PMID:8853993; 4 more
- Il2rg: (TS28, RT-PCR)
- Ehd1: (TS28, northern) PMID:10395801
- Ywhaz: (TS28, RT-PCR)
- Gba2: (TS24, RNA in situ) PMID:15226823
- Mylk: (TS28, RT-PCR) PMID:11029314; (TS28, western) PMID:11029314; 1 more
- Spry4: (TS28, northern) PMID:10498682
- Nrgn (neurogranin): (TS28, RT-PCR) PMID:20693275
- Mcm3ap: (TS22, RNA in situ) PMID:12466854
- Ano1: (TS27, RT-PCR) PMID:36388955; (TS27, western) PMID:36388955
- Raver1: (TS28, northern) PMID:18061163; (TS28, western) PMID:18061163
- Sucla2: (TS22, RNA in situ) PMID:17626619
- mt-Co1 (cytochrome c oxidase I, mitochondrial): (TS28, western) PMID:12566387
- Cfap298: (TS22, RNA in situ) PMID:12466854
- Krtap11-1: (TS22, RNA in situ) PMID:12466854
- Rmst: (TS28, northern) PMID:20062813
- Chst2: (TS28, northern) PMID:10435581
- Panx3: (TS26, western) PMID:29744875; (TS28, immunohistochemistry) PMID:29744875; 3 more
- Fkbp9 (FK506 binding protein 9): (TS28, northern) PMID:10524204
- Dab1: (TS28, northern) PMID:9009273
- Kcmf1: (TS28, northern) PMID:12810064
- Mettl21c: (TS28, RT-PCR) PMID:29719249
- Klf5: (TS28, northern) PMID:9973612
- Emilin3: (TS27, RT-PCR) PMID:22334695
- Taf15: (TS28, western) PMID:11422378
- Gprc5c: (TS28, northern) PMID:15677768
- F2rl3: (TS28, northern) PMID:9716134
- Bckdk: (TS28, RT-PCR) PMID:9611264; (TS28, western) PMID:9611264
- Mbnl2: (TS28, northern) PMID:12915312
- Ddx20: (TS28, northern) PMID:10767334
- Pde8a: (TS28, northern) PMID:9671792
- Zfp423: (TS28, RT-PCR) PMID:15048087
- Igfbp6: (TS28, northern) PMID:7529732
- Hk3 (hexokinase 3): (TS22, RNA in situ) PMID:17626619
- Lmnb1: (TS28, RT-PCR)
- Sema6c: (TS28, RT-PCR); (TS28, knock-in reporter)
- Tfdp1: (TS23, RNA in situ) PMID:9376316; (TS26, RNA in situ) PMID:9376316; 1 more
- Cav3: (TS20, RNA in situ) PMID:10835421; (TS28, western) PMID:20139895; 6 more
- Casq1: (TS26, northern) PMID:16124007; (TS27, RT-PCR) PMID:22411552; 1 more
- Peg10: (TS22, RNA in situ) PMID:15716091
- Dcc: (TS20, RNA in situ) PMID:9441666; (TS28, RT-PCR) PMID:8570174; 1 more
- Igk-J: (TS28, northern) PMID:9032278
- Ctcf: (TS26, immunohistochemistry) PMID:38951485; (TS28, RT-PCR)
- Atoh8: (TS20, knock-in reporter) PMID:25578518; (TS28, northern) PMID:16937370; 1 more
- Ret: (TS28, RT-PCR); (TS28, RT-PCR) PMID:25839327
- Lmbr1l: (TS28, knock-in reporter); (TS28, RT-PCR)
- Akap10: (TS28, northern) PMID:9326583
- Pten: (TS24, immunohistochemistry) PMID:9990064
- Ms4a1: (TS28, RT-PCR)
- Ccrl2: (TS28, RT-PCR)
- Wdr45: (TS28, western) PMID:34799629
- Cux1: (TS28, northern) PMID:7910552; (TS28, western) PMID:1363085
- Gria1: (TS28, RT-PCR)
- Sp4: (TS28, northern) PMID:8660867
- Adk (adenosine kinase): (TS28, RT-PCR)
- Myl2: (TS24, RT-PCR) PMID:9004034; (TS28, RT-PCR) PMID:16124007; 2 more
- Mmp7: (TS28, RT-PCR) PMID:7579699; (TS28, RT-PCR)
- Rnf4: (TS23, knock-in reporter) PMID:20696907
- Hoxa10: (TS28, RT-PCR)
- Ackr4: (TS28, RT-PCR)
- Prrx2: (TS24, RT-PCR) PMID:12713735
- Ism1: (TS27, RT-PCR) PMID:24675886
- Gne: (TS28, northern) PMID:10103025; (TS25, RT-PCR) PMID:23266873; 2 more
- Prkcq: (TS22, RNA in situ) PMID:11335134; (TS27, western) PMID:8948582; 4 more
- Slc22a8: (TS28, RT-PCR) PMID:19417012
- Epc1: (TS28, western) PMID:17192267; (TS28, northern) PMID:17192267; 1 more
- Slitrk6: (TS28, northern) PMID:14550773
- Ranbp2: (TS28, RT-PCR) PMID:11353387
- Ccnd2 (cyclin D2): (TS28, RT-PCR)
- Myl4: (TS22, RNA in situ) PMID:2211821; (TS28, RT-PCR); 4 more
- Esr1: (TS28, RT-PCR)
- Oip5os1: (TS28, RT-PCR) PMID:29887379
- Slc2a4: (TS28, RT-PCR)
- Comp: (TS28, RT-PCR) PMID:11052496; (TS21, immunohistochemistry) PMID:11052496
- Smap2: (TS28, RT-PCR) PMID:21574244
- Myh10: (TS28, western) PMID:38829202; (TS27, western) PMID:38829202
- Hexim1: (TS20, western) PMID:20940258
- Emc7: (TS24, RNA in situ) PMID:15226823
- Tlk2: (TS28, northern) PMID:10455159
- Musk: (TS28, northern) PMID:7624144; (TS28, northern) PMID:8892231; 1 more
- Tmprss2: (TS28, RT-PCR) PMID:20152175
- Acadvl: (TS28, western) PMID:35727412; (TS28, northern) PMID:10754102
- Foxk1: (TS28, RT-PCR) PMID:9271401
- Lmod1: (TS28, RT-PCR) PMID:22157009
- Hcrtr1: (TS28, RT-PCR) PMID:15256537
- Cyp2s1 (cytochrome P450, family 2, subfamily s, polypeptide 1): (TS28, RT-PCR) PMID:12745259; (TS28, RT-PCR) PMID:15752708
- Mef2a: (TS21, RNA in situ) PMID:8026334; (TS24, RNA in situ) PMID:8026334; 1 more
- Ppp1r3b: (TS28, northern) PMID:16949035
- Asb2: (TS28, northern) PMID:19300455; (TS28, RT-PCR) PMID:34845242
- Shc3: (TS28, RT-PCR)
- Lmod3: (TS28, RT-PCR) PMID:22157009
- Rax: (TS28, RT-PCR) PMID:15703187
- Myo18a: (TS28, RT-PCR) PMID:28077597
- Smc2: (TS28, RT-PCR)
- Prkcd: (TS28, RT-PCR)
- Lrpap1: (TS28, northern) PMID:7514554
- Golga2: (TS28, immunohistochemistry) PMID:25208654
- Clcn5: (TS28, RT-PCR) PMID:28077597
- Map3k1: (TS28, RT-PCR)
- Aco1: (TS22, RNA in situ) PMID:17626619
- Gli3: (TS28, northern) PMID:1289066
- Apoa1: (TS28, RT-PCR) PMID:15265030
- Mtnr1a: (TS28, RT-PCR)
- Atp6v0d1: (TS28, northern) PMID:12527205; (TS28, RT-PCR) PMID:12963731; 1 more
- Fktn: (TS28, northern) PMID:12408965; (TS28, RT-PCR) PMID:12408965
- Dido1: (TS28, northern) PMID:10393935
- Adcy4: (TS28, RT-PCR)
- Mgp: (TS28, RNase protection) PMID:7754814
- Tead2: (TS28, northern) PMID:9502435
- Col11a2: (TS28, RT-PCR) PMID:7836472
- Synpo2l: (TS28, immunohistochemistry) PMID:20215401; (TS28, western) PMID:20215401; 1 more
- Elovl4: (TS28, RT-PCR) PMID:15028285
- Prdm16: (TS20, immunohistochemistry) PMID:33732701
- Lmo1: (TS28, northern) PMID:9736723
- Xist: (TS24, RNA in situ) PMID:15226823
- Gpx3: (TS28, northern) PMID:9508085
- Khdc1a: (TS28, RT-PCR) PMID:20668163
